Disease: prostate adenocarcinoma
Species: Homo sapiens
Database: Rat Genome Database disease ontology annotations
Description: A prostate carcinoma that derives from epithelial cells of glandular origin.
Identifier: DOID:2526
Synonyms: adenocarcinoma of prostate; prostatic adenocarcinoma
Parent terms: is a prostate carcinoma; is a adenocarcinoma
Evidence codes: HEP high-throughput expression pattern; IAGP association of genotype and phenotype; IDA direct assay; IEP expression pattern; IMP mutant phenotype; ISO sequence orthology

Genes annotated directly (51):
- DNMT3B (DNA methyltransferase 3 beta): ISO PMID:17178860
- TERT (telomerase reverse transcriptase): treatment, ISO PMID:19903903
- BIRC6 (baculoviral IAP repeat containing 6): ameliorates, HEP PMID:31964418
- NFKBIA (NFKB inhibitor alpha): ISO PMID:15712212 | severity, IEP PMID:15073126
- PDGFRA (platelet derived growth factor receptor alpha): IEP PMID:7524068
- TMPRSS2 (transmembrane serine protease 2): disease progression, IEP PMID:18338334
- PRKCQ (protein kinase C theta): ISO PMID:8180127
- CCNE2 (cyclin E2): ISO PMID:25315431
- DNMT3A (DNA methyltransferase 3 alpha): ISO PMID:17178860
- BIN1 (bridging integrator 1): IDA PMID:12532338
- RELA (RELA proto-oncogene, NF-kB subunit): disease progression, IEP PMID:15073126; ISO PMID:15712212
- AKT3 (AKT serine/threonine kinase 3): treatment, IMP PMID:20638364
- CLU (clusterin): treatment, ISO PMID:24118288
- PIK3CA (phosphatidylinositol-4,5-bisphosphate 3-kinase catalytic subunit alpha): IAGP from ClinVar PMID:15016963
- MYC (MYC proto-oncogene, bHLH transcription factor): IMP PMID:14522256; IMP PMID:20195545
- DNMT1 (DNA methyltransferase 1): ISO PMID:17178860
- ADIPOQ (adiponectin, C1Q and collagen domain containing): susceptibility, IAGP PMID:21397927
- AR (androgen receptor): treatment, ISO PMID:18439064
- STAT1 (signal transducer and activator of transcription 1): disease progression, IDA PMID:9748134
- PIK3CB (phosphatidylinositol-4,5-bisphosphate 3-kinase catalytic subunit beta): treatment, IMP PMID:18755892
- RAF1 (Raf-1 proto-oncogene, serine/threonine kinase): treatment, IMP PMID:15754006
- CCNB1 (cyclin B1): severity, IEP PMID:10193948
- CAMK2N1 (calcium/calmodulin dependent protein kinase II inhibitor 1): treatment, IMP PMID:25003983
- ADIPOR1 (adiponectin receptor 1): susceptibility, IAGP PMID:21397927
- FGF2 (fibroblast growth factor 2): disease progression, IAGP PMID:14522896
- HRAS (HRas proto-oncogene, GTPase): IAGP from ClinVar PMID:11150980
- BRAF (B-Raf proto-oncogene, serine/threonine kinase): IMP PMID:19079609
- KDR (kinase insert domain receptor): IEP PMID:17491265; ISO PMID:20808233
- PDPK1 (3-phosphoinositide dependent protein kinase 1): treatment, ISO PMID:17562488
- GRB2 (growth factor receptor bound protein 2): IDA PMID:26103942
- NCOA2 (nuclear receptor coactivator 2): ameliorates, IMP PMID:25664849
- PAM (peptidylglycine alpha-amidating monooxygenase): IEP PMID:11221851
- CREB3L4 (cAMP responsive element binding protein 3 like 4): IEP PMID:11830526; IEP PMID:17270658
- CHD4 (chromodomain helicase DNA binding protein 4): HEP PMID:28486105
- PDGFA (platelet derived growth factor subunit A): IEP PMID:7524068
- TP53 (tumor protein p53): IAGP from ClinVar PMID:11370630; IAGP from ClinVar PMID:26619011
- MAP2K1 (mitogen-activated protein kinase kinase 1): disease progression, ISO PMID:12688676
- ILK (integrin linked kinase): disease progression, IEP PMID:11448915
- AKT1 (AKT serine/threonine kinase 1): treatment, IMP PMID:20638364
- BIRC7 (baculoviral IAP repeat containing 7): exacerbates, HEP PMID:31964418
- INSR (insulin receptor): treatment, IMP PMID:26452103
- JUN (Jun proto-oncogene, AP-1 transcription factor subunit): disease progression, IEP PMID:9748134
- IKBKB (inhibitor of nuclear factor kappa B kinase subunit beta): treatment, IMP PMID:27196761
- LOC126806658: IAGP from ClinVar PMID:10192393
- MAPK1 (mitogen-activated protein kinase 1): treatment, IDA PMID:28492138; ISO PMID:22139534
- FGFR1 (fibroblast growth factor receptor 1): ISO PMID:18068632; ISO PMID:23576558
- AKT2 (AKT serine/threonine kinase 2): treatment, IMP PMID:20638364
- CHUK (component of inhibitor of nuclear factor kappa B kinase complex): treatment, ISO PMID:26379052
- IGF1R (insulin like growth factor 1 receptor): disease progression, ISO PMID:25442907 | treatment, IDA PMID:25862373; IMP PMID:26452103; ISO PMID:8692980
- CTNNB1 (catenin beta 1): IAGP from ClinVar PMID:10192393
- CD9 (CD9 molecule): disease progression, IAGP PMID:17406028
